Weill-Marchesani syndrome
Mus musculus, Rat Genome Database disease ontology annotations

A syndrome characterized by short stature, brachycephaly and other facial abnormalities, brachydactyly, joint stiffness and distinctive ocular abnormalities.

Identifier: DOID:0050475
Synonyms: congenital mesodermal dysmorphodystrophies; congenital mesodermal dysmorphodystrophy; congenital mesodermal dystrophy; Marchesani Syndrome; Marchesani-Weill syndromes; spherophakia brachymorphia syndrome
Parent terms: is a autosomal genetic disease; is a syndrome; is a Hereditary Eye Diseases; is a Multiple Abnormalities; is a Dwarfism
Child terms with annotated genes: Weill-Marchesani syndrome 1 (2); Weill-Marchesani syndrome 2 (1); Weill-Marchesani syndrome 3 (1); Weill-Marchesani syndrome 4 (3)
Evidence codes: IAGP association of genotype and phenotype; ISO sequence orthology

Genes annotated directly (5):
- Tnf (tumor necrosis factor): ISO PMID:15223607
- Ltbp2 (latent transforming growth factor beta binding protein 2): ISO from CTD; ISO from ClinVar PMID:17576681
- Adamts17 (ADAM metallopeptidase with thrombospondin type 1 motif 17): IAGP from MouseDO
- Fbn1 (fibrillin 1): IAGP from MouseDO; ISO from CTD; ISO from ClinVar PMID:10189222; 1 more
- Adamts10 (ADAM metallopeptidase with thrombospondin type 1 motif 10): IAGP from MouseDO; ISO from CTD; ISO from ClinVar PMID:19836009 | susceptibility, IAGP PMID:34424262

Further genes annotated to more specific terms (1):
Adamtsl4
